GO0005577 fibrinogen complex
Mus musculus, miEAA, miRWalk GO mature

microRNAs (3):
mmu-let-7b-5p, mmu-miR-17-5p, mmu-miR-1a-3p
